Organism: Homo sapiens
Source: Probes & Drugs

Targets (9):
- CHEK1 (checkpoint kinase 1): inhibitor; biochemical pActivity 7.82
- CCNE2 (cyclin E2): biochemical pActivity 6.17
- KMT2A (lysine methyltransferase 2A): biochemical pActivity 5.1
- CDK1 (cyclin dependent kinase 1): biochemical pActivity 6.6
- CCNE1 (cyclin E1): biochemical pActivity 6.17
- CDK4 (cyclin dependent kinase 4): biochemical pActivity 6.27
- MEN1 (menin 1): biochemical pActivity 5.1
- CCND1 (cyclin D1): biochemical pActivity 6.27
- CDK2 (cyclin dependent kinase 2): biochemical pActivity 6.17

Compound: SB-218078
